# TG(22:4(7Z,10Z,13Z,16Z)/18:1(11Z)/22:6(4Z,7Z,10Z,13Z,16Z,19Z))

Organism: Homo sapiens
Source: Harmonizome dataset HMDB Metabolites of Enzymes
Set type: metabolite
Association: protein-metabolite associations by manual literature curation
Measurement: association by literature curation

Genes (34):
APOA1, APOA4, APOA5, APOB, APOC3, APOE, CD36, CEL, CES1, CETP, CPT1A, CPT1B, CPT2, DGAT1, DGAT2, LIPA, LIPC, LIPE, LIPF, LIPG, LPL, MGLL, MOGAT1, MOGAT2, MOGAT3,
MTTP, P4HB, PLB1, PNLIP, PNLIPRP1, PNLIPRP2, PNPLA3, PNPLA4, SLC27A1

Link: http://www.hmdb.ca/metabolites/HMDB54728
